Phenotype: increased retrosplenial granular cortex size
Species: Mus musculus
Database: Mouse Genome Informatics, Mammalian Phenotype annotations of single-gene genotypes
Description: greater size of the subregion consisting of two divisions of the retrosplenial cotex, retrosplenial granular cortex A(Rga) and retrosplenial granular cortex B (Rgb), which receive dense projections from the hippocampal formation
Identifier: MP:0012452
Synonyms: enlarged retrosplenial granular cortex
Parent terms: is a abnormal retrosplenial granular cortex morphology

Genes whose perturbation gives this phenotype (1):
- Magee2 (MAGE family member E2): Magee2<em1(IMPC)Wtsi>/Y PMID:34464968
